Organism: Canis lupus familiaris
Source: Gene Ontology annotations
Aspect: biological process
Evidence codes: IBA biological aspect of ancestor; IEA electronic annotation

Genes annotated directly (2):
- CCNK (cyclin K): involved in, IBA
- CCNT1 (cyclin T1): involved in, IBA

Genes annotated directly: involved in, IEA (6):
AFF1, KAT7, PARP1, SCAF8, SUPT16H, SUPT4H1

Further genes annotated to more specific terms (20):
BTBD18, CDC73, CDK12, CDK13, CDK9, CTNNB1, ELL, ELL2, ELL3, GTF2F1, LDB1, LEO1, LOC102152097, PPP1CA, PPP1R10, PWWP2A, PWWP2B, SUPT5H, WDR82, ZMYND8

GO term: positive regulation of DNA-templated transcription, elongation
Any process that activates or increases the frequency, rate or extent of transcription elongation, the extension of an RNA molecule after transcription initiation and promoter clearance by the addition of ribonucleotides catalyzed by a DNA-dependent RNA polymerase.
Identifier: GO:0032786
Synonyms: positive regulation of DNA-dependent transcription, elongation; positive regulation of transcription elongation, DNA-dependent
Parent terms: is a regulation of DNA-templated transcription elongation; is a positive regulation of DNA-templated transcription
Regulates: positively regulates DNA-templated transcription elongation
Child terms with annotated genes: positive regulation of transcription elongation by RNA polymerase II (23)
